Factor: CCND2 (cyclin D2)
Species: Homo sapiens
Database: ChIP-Atlas target genes
Method: ChIP-seq peaks within 1 kb of the transcription start site, averaged over public experiments; at most 1,000 genes are listed

Genes ranked by mean peak score (1000):
GCDH, MTRNR2L8, MTRNR2L2, INAFM2, RGPD2, RGPD1, SPATC1L, KATNB1, FAM20B, KLHDC10, H4C3, MTRNR2L9, ZNF687, CNEP1R1, KIF1C, INCA1, H4C12, SNX15, POLR2J3, H4C8, FAAP24, CEP89, H4C15, H4C14, TMEM209,
EFCAB14, SSBP1, MKNK2, RPS27, SURF4, WDR74, NEK10, ILF2, XAB2, PSMD4, HNRNPAB, PRR14, ZBTB37, KLF9, LUC7L, RPL31, PDK2, CEP41, TMEM94, MTRNR2L10, MED11, H4C2, AGK, SH3GL1, DRAP1,
C11orf68, H2AC19, H2AC18, H4C11, EIF2D, SIRT4, SLC3A2, IBA57, EIF4A2, GADD45B, CFAP410, IER5, ASH2L, RBBP5, TAGLN2, ITFG2, OSCP1, RPL35A, DRC9, GBA1, CFAP43, SLX9, RPL11, GTF2H2C_2, SARNP,
ORMDL2, ALDH9A1, EXD1, CHP1, TRIM28, FZD1, RCAN1, C12orf57, POLR2J2, MRPS23, RPL29, H4C4, EVI5L, TRAF7, SRP9, RBM28, TMPO, PPOX, DESI2, TRIP4, GRHL3, GARIN5A, EMC10, DNM2, RPS3,
NXF1, RFX1, TRA2B, SCNM1, LYSMD1, GTF2H2, NCDN, KIAA0319L, SAFB2, SAFB, RMC1, RBM34, ZBTB4, POLR2A, UBB, POLG, MTFR2, GLO1, ATR, POLR2J, ZNF398, H1-2, SNRPF, AFF3, C19orf25,
RNASEH2C, TAF12, SP2, KDM4A, POC5, RPS3A, OCEL1, IDH3B, ITPRIP, GADD45A, GTF2H2C, EIF4A3, TPM3, MED24, RPSA, ATP5PO, KCNH1, C1orf53, NDUFS7, DPP3, LSM8, ZBTB7A, HSD11B1, H2BC21, H2AC21,
H2AC20, SGF29, PTK2, POR, NCBP3, GSTK1, CKAP5, RPS15, RPL22L1, TSPAN4, POLR2L, VPS72, H1-3, TULP3, ZBTB9, PITPNA, ASCC1, ANAPC16, TNPO3, RPL36, KANSL2, CNOT6, PABPC4, IFI44L, TRIM46,
KRTCAP2, CDC23, RPS20, PSMD3, TRAF4, NCOA5, HUS1, MED23, TMCO1, AARS2, TMEM41A, ALKBH7, SRSF7, FAM204A, KDM4B, SNRPE, RPL10A, MCOLN1, TDG, SLC25A23, SLC25A10, RBX1, PHPT1, HEXIM1, DPP9,
SSBP2, GOT1, FBXW5, EPB41L5, CCDC59, C8G, POLR3B, MORN4, ETFRF1, DNAI7, ZNF627, CHD1L, CHCHD6, H2AX, ZNF557, DCP1A, RPL17-C18orf32, RPL17, TFRC, TUBB4B, RBM8A, CPSF1, AQR, SEC16A, RHOT2,
EFCAB6, C9orf163, INTS5, NCEH1, HSP90AB1, DHX9, DDX19A, RBM14-RBM4, RBM14, IARS1, H4C5, GAPDH, XRCC2, RPL38, PAXBP1, DELE1, HLA-E, GMPPA, H2BC12, H2AC12, SMURF2, CEACAM21, CRNKL1, CFAP61, DCXR,
CABIN1, ZC3H12A, YJU2, RPL7A, MED22, H3C3, TSPAN17, SERINC5, RSRP1, DNAJC19, SENP5, SPTAN1, RPL3, PPP6R1, NEK4, ASH1L, VPS52, TUFT1, TOE1, TNRC6B, TAF4, RPS18, MUTYH, FDPS, ARL6IP1,
STT3B, SLC33A1, ACTL6A, ZNF554, TMEM183A, HLCS, MORC3, DSTYK, ZNF425, RPL32, NDUFS3, KBTBD4, SF3B4, PARL, NAGK, MSANTD2, LRPAP1, DDX1, NASP, KPNA4, VAMP1, TCF12, RNF181, GNAI2, TSC22D4,
MAT2A, HNRNPH1, H1-4, RPS4X, RND1, POLR2C, NUF2, NDUFV3, GFM1, DNAJB12, MLLT1, DDAH2, METTL25B, LYPLAL1, ISG20L2, HGH1, EIF3F, ARRDC4, XPO5, RPS26, POLH, KLF4, CBFB, ALG10B, ZMPSTE24,
OSBPL9, CCNL1, ZCWPW1, TM2D1, MEPCE, GLI4, BCL2L13, DNAJC25-GNG10, DNAJC25, DEDD, ZBTB45, RPL37A, PRKAB2, GGPS1, EIF4EBP2, ARID4B, VTA1, TJAP1, NMBR, EED, DRG1, CYCS, ABCF3, PUM3, H4C9,
COQ8A, CCDC13, THADA, TBCC, RPL22, PCYT1A, GABPB2, BICRAL, THEM4, SLC39A3, MRPL1, CIRBP, WWC2, URGCP, UBE2D4, CYB5B, TIPARP, SWI5, RPL15, NKIRAS1, GOLGA2, ATP5MC2, SNAPC2, IFRD1, H3-3B,
SREBF2, SMC2, FAM43A, SSBP4, NOXA1, CCDC66, ANGEL2, RABIF, NME1-NME2, NME1, IMMP1L, ELP4, ARMC1, VPS53, TIGD5, EZH2, EEF1D, ARHGEF18, TGOLN2, SPPL2B, AFG2B, PIGL, PGAP2, NCSTN, LSM7,
GATM, COPA, ANAPC15, TSNAX, PET117, MIS18A, KAT14, PSMF1, LZTR1, UBE3C, RPS14, MFSD12, KAT8, BECN1, ABCA7, WDR70, TMCO6, SF3A2, SF3A1, PLEKHJ1, E2F4, CCDC157, CCDC124, WAC, LSG1,
KDM3B, TOR1AIP1, CIZ1, BLOC1S2, TRMT61B, SNAPIN, MCUR1, IPO9, AARSD1, NDUFB3, GTF2B, HYCC2, TCTN3, SSR2, MAF1, IFNAR1, FBXW4, DGKZ, SNRNP70, POLR2E, OAZ1, FLAD1, TBCE, RABGEF1, RAB5B,
PLXNA2, TSLIG3B, TARS3, SOD1, RPL41, MRPL48, ZNF574, TOP3B, SURF2, SURF1, FBXO16, UQCRC1, MSTO1, MAP2K2, CRB1, UQCC2, OPA1, NAXE, MYL6, ZNF2, RPL23, MRPL54, APBA3, TMEM18, TAF3,
HCLS1, EMSY, EEF1E1, CITED2, TTC23, TRAPPC3, PKMYT1, LRRC28, FTL, DNAJC11, TEX2, PPP1R8, BDH2, ANTKMT, AMD1, TUBA1B, SF3B6, NCAPG, FAM228B, ZKSCAN4, IRF4, H4C16, BTG2, ADD1, TUBA1C,
OTUB2, HTRA2, DPY30, CBR4, SMIM12, GPHRB, CSRNP2, COP1, CIAO2B, CES2, CCNG1, ZNF692, TMEM222, TBC1D22A, SLX1B, SLX1A, POLE4, OAT, KLHL12, KHSRP, BOLA2B, BOLA2, PUS10, PEX13, NRBF2,
H3C7, H2BC9, DCUN1D1, YIPF2, TIMM29, SIRT6, MLLT11, IBTK, CDC42SE1, ANKRD24, TOMM40L, SLC38A10, SLC25A25, SCP2, PARK7, NAIF1, MCL1, H2BC17, H2AC17, CXCR5, COPS4, CIITA, CDIPT, C5orf24, SSNA1,
SPTLC1, RPL36A-HNRNPH2, RPL36A, GPHRA, BTK, BIN3, ANO10, ANAPC2, ABHD5, VASP, SRSF3, PTDSS2, IFT27, DOHH, AGPAT5, LENG8, COPG1, TRPC4AP, TMSB10, STAT3, RCN2, NUDT18, LRCH4, FBXO24, PPM1D,
POLR3G, PEX12, NTMT1, NOTCH2NLC, MBLAC2, FDXR, CELSR2, ZXDC, TMEM217, TBC1D22B, SKP1, PKM, HEMK2, FXR1, FASN, SH3BGR, SDE2, SCYL3, RPS16, RPL12, MRPL2, LRSAM1, LCA5L, KLC4, CDK19,
NUDT1, MRM2, GPR108, CABLES2, BSG, UTP25, HDGFL2, CALR, ZNF124, GMNN, TMEM128, SF3A3, RFWD3, RBMX, HDHD2, EIF3J, DNAJA3, UTP4, RPL27, PDCD7, OGA, G3BP1, EEF2, DERPC, CRK,
CLCN7, CHTF8, ATP23, ADAM17, TSTD3P, SENP2, RPLP0, PRPF18, BTBD1, ZNF765-ZNF761, ZNF765, URB2, TYW1B, TSG101, TAF5L, NUP133, MYBBP1A, JUND, TMEM179B, TBC1D19, RWDD1, PMF1-BGLAP, PMF1, FAM135A, ZNF76,
ZNF589, UNG, RPS24, RPRD1A, PRRG2, NOSIP, MTRFR, BET1, ZNF672, ZMAT2, WDR53, TRAM2, TCAF1, SHISA5, KCTD13, ING5, FBXO45, ARPC1A, SLC16A13, PDCD6IP, OS9, NDUFAF1, IQSEC3, INTS7, ERRFI1,
DTL, CSKMT, C11orf98, BTG1, AMACR, TTC1, RPL13A, KLF6, EPHX1, DCAF10, XKR9, WDR24, UBXN2A, RPS5, RPP38, POLR3D, PDXDC1, NSUN5, MAP2K7, LACTB2, ENSA, EDC4, ABHD2, SLC30A6, PITHD1,
MIA3, ZNF773, WDR4, UCHL5, SMYD2, RO60, PPP1R12A, NRROS, LAX1, KLHL26, KDM5A, CTNNB1, COMMD3-BMI1, COMMD3, CCDC77, ARHGEF1, ACBD4, ZFAND2B, ZDHHC4, WDR5B, SPHK2, RPL18, PTCD2, NIP7, MTOR,
MRPS27, MRO, LDB1, INPP5K, INO80C, COG8, TMEM68, TGS1, TEX30, TANK, STIP1, SLC50A1, PAFAH2, HAX1, ERV3-1-ZNF117, ERV3-1, DYNLT2B, SCAF4, RPA2, NOL11, MRPS33, FAM234A, FAM149B1, ECD, YWHAB,
WDR36, TBC1D14, TAF1D, SNAP29, PI4KA, CTSO, CTH, BKGD, ATP13A3, WDR48, TMEM126A, SPAG16, SCN11A, RPL9, PWWP2A, PNPLA8, NOP53, MYO9B, MAPK8IP3, LIAS, HDGF, HAUS8, EIF4B, CACTIN, ATAD2B,
ANKRD40, UTP6, UBP1, SMG5, PMPCA, MDM4, GLS, ENTR1, WDCP, TSPYL4, TAF6, SETD5, PCP4, KLF2, FRA10AC1, DSE, DCK, CRBN, CNPY4, DEMA1, ARL14EP, YEATS2, RERE, PRMT2, MLST8,
MBD3, HIVEP1, IFT56, PTGES3, NR1H2, INTS3, CIC, ASF1A, ACAD9, ZSCAN30, SEC62, ME2, LUC7L3, ELP3, DENND6B, TMEM50B, TMEM14B, RECQL, NMT1, GOLT1B, DOT1L, DCAKD, CTDSP1, ZNF862, TMEM65,
STAT1, SPTY2D1, SLC2A11, RPS8, RPS2, RPLP1, PBLD, NDEL1, KIF2C, HNRNPH3, DTX2, DCAF12, ZC3H6, VAMP4, RPS28, RPS12, RPRD2, PSMC5, PPP1R15A, NDUFA7, MAP3K13, JUP, FTSJ3, CDIP1, C1QTNF6,
C10orf88, ACAP2, ZNF786, S100A13, COPS6, CHTOP, ATG16L1, ADPRS, ZNF770, ZNF133, VPS28, UGP2, TRIM52, SAMD4B, MOSMO, IMP3, H2BC18, EIF4A1, EEA1, D2HGDH, CLK1, ZNF148, UQCC3, RSAD1, ROBO1,
NUP214, NUDT9, NABP1, MRPL42, LBHD1, FIBP, CUL5, SOCS1, RPS15A, RCE1, PSMD5, FDXACB1, CMSS1, CLTA, CLCN3, CFAP68, ZSCAN5A, FH, FASTKD2, FAM133B, CNNM3, CEP350, BLCAP, ATP6V0C, ATG10,
WDR11, SETDB1, R3HDM2, PTK6, MRPS2, MOSPD3, FAM174C, DNAJA1, DDX39A, PIERCE1, BORCS5, ATG5, APTX, ACBD6, TOR3A, TAF15, RPL27A, PSMG1, POLA2, NFRKB, MPV17, CHKB, CFAP298-TCP10L, CFAP298, ALAS1,
ZW10, STK35, SQSTM1, SNRPD3, RUFY1, PSMB4, MTHFD2, MRPL20, MGAT4B, LPCAT1, GUCD1, RPS23, MRPL41, MAP3K3, LSM11, IMPDH2, H2BC10, GTF2A1, FNTA, CLUL1, AURKAIP1, ATP6AP1L, ANKRD36, ZSWIM1, ZSCAN26,
RPL7, RDH10, POLR1F, PITRM1, NOP2, GOLPH3L, DUSP2, CADPS2, AP2S1, ZNF138, XPOT, WBP11, WAPL, TOP2A, SIGMAR1, PIKFYVE, PHB1, NECTIN1, NBPF1, MKLN1, LUC7L2, CSTB, C12orf60, BPGM, ARL15,
UPRT, TTC4, SLIRP, RAD52, PTS, PRPSAP1, METTL18, MEA1, KLHDC3, HIKESHI, FAM53C, CDC25C, FIRRM, ARMH3, AP1G2, ALKBH1, ALG10, ABTB1, ABCA1, PSMD8, PARPBP, OSER1, NUP37, NOM1, NFKB2
